Organism: Rattus norvegicus
Source: Rat Genome Database, Mammalian Phenotype annotations

Genes whose perturbation gives this phenotype (3):
- Cyp11b2 (cytochrome P450, family 11, subfamily b, polypeptide 2): PMID:11832364
- Nr3c1 (nuclear receptor subfamily 3, group C, member 1): PMID:31329100
- Nrg1 (neuregulin 1): PMID:21092742

Phenotype: increased circulating corticosterone level
greater than the normal blood amount of an adrenocortical steroid that induces glycogen deposition and regulates sodium conservation and potassium secretion
Identifier: MP:0001745
Synonyms: hypercorticosteronaemia; hypercorticosteronemia
Parent terms: is a increased circulating glucocorticoid level; is a abnormal circulating corticosterone level
